Organism: Homo sapiens
Source: Harmonizome dataset TargetScan Predicted Conserved microRNA Targets
Set type: microRNA
Association: target gene-microRNA associations predicted using conserved miRNA seed sequences
Measurement: association by computational motif search

Genes (166):
UBE2D1, CA1, PITPNA, LHX8, CEP135, CAMTA1, ZNF280C, CLXN, ATP6V0E1, SELENOT, CD53, ZNF644, U2SURP, LOC100506422, LIMCH1, LEMD3, ATP2B1, HIPK3, NCBP3, SERTM1, CD5L, MAP3K13, AKAP1, THUMPD1, SPATA8,
SMARCA5, TCF7L1, CLEC16A, RIPOR2, COL12A1, CHODL, NETO1, IRS2, FBXO40, WDR55, XRRA1, MAP2K4, PRUNE1, CTSB, AKAP12, POLI, CELF2, FADS6, GRIP2, SLC2A1, CC2D1B, C1orf94, GLIS2, ESRRG, RBPMS,
ANKH, FBXO32, NR3C2, EPB41L1, DLX3, ASXL2, TRIM39, PLEKHG7, KIAA1549, N4BP1, UBIAD1, WDR48, MMP28, KLF12, TAOK1, SLC4A8, TMEM200B, CLTC, EMP2, OSBPL11, STX5, SORL1, CHST2, TUBAL3, CDK14,
SYNGR3, REPS2, ALG9, PTPRF, RNFT2, HCN1, DIRAS2, MDGA2, CD274, AMIGO1, CPEB1, ADIPOR2, ARHGEF33, IRF2BP2, FAR1, CLDN22, MTCL3, ANKRD52, LAMP5, MSI2, LAMC2, GFPT1, SOCS6, CCDC88A, PRKD1,
RALGAPB, ZEB1, EIF4B, CPSF6, REEP3, KCNJ10, PLAGL2, ELP5, RBM39, CANX, CELSR2, KCTD9, HNRNPDL, ITPKB, XIAP, RAB1A, PCGF3, STRN, NSG2, PISD, MOCS1, SLC7A11, KDM5A, GOSR2, RAB5B,
MMP19, PIP5K1C, TANC2, RAB4B, ADRA2A, DPY19L3, ZMYM2, SIN3A, APLNR, RIOX2, SMURF1, DAB2IP, SETD7, KLF3, NOL4L, RUBCN, GMFB, PARVA, NHEJ1, FREM2, EYA4, IGF1R, PPP3CA, FGF14, RIMKLB,
SMAD4, SAMTOR, CCSER2, NOTCH2NLA, SLC25A53, SH3TC2, GNE, CUX1, TNRC6B, TMEM178B, VPS13D, LPP, THRB, SMAD2, SETBP1, PLXNA2

Gene list: hsa-miR-431
microRNA 431. microRNAs (miRNAs) are short (20-24 nt) non-coding RNAs that are involved in post-transcriptional regulation of gene expression in multicellular organisms by affecting both the stability and translation of mRNAs. miRNAs are transcribed by RNA polymerase II as part of capped and polyadenylated primary transcripts (pri-miRNAs) that can be either protein-coding or non-coding. The primary transcript is cleaved by the Drosha ribonuclease III enzyme to produce an approximately 70-nt stem-loop precursor miRNA (pre-miRNA), which is further cleaved by the cytoplasmic Dicer ribonuclease to generate the mature miRNA and antisense miRNA star (miRNA*) products. The mature miRNA is incorporated into a RNA-induced silencing complex (RISC), which recognizes target mRNAs through imperfect base pairing with the miRNA and most commonly results in translational inhibition or destabilization of the target mRNA. The RefSeq represents the predicted microRNA stem-loop. [provided by RefSeq, Sep 2009] (NCBI Entrez Gene Database, 574038)
Link: http://www.targetscan.org/cgi-bin/targetscan/vert_70/targetscan.cgi?mirg=hsa-miR-431
